defense response to fungus (GO:0050832)
Caenorhabditis elegans, WormEnrichr library Coexpression Predicted GO Biological Process 2018

Set type: genes predicted for the term from their co-expression with genes already linked to it

Genes (107):
- aat-5 (Amino Acid Transporter)
- abts-3 (Bicarbonate transporter-like transmembrane domain-containing protein)
- acy-1 (adenylate cyclase)
- acy-3 (adenylate cyclase)
- aex-3 (MAP kinase-activating death domain protein)
- atgp-1 (Aamy domain-containing protein;alpha-glucosidase)
- bar-1 (Beta-catenin/armadillo-related protein 1)
- camt-1 (Calmodulin-binding transcription activator homolog 1)
- catp-1 (Cation-transporting P-type ATPase N-terminal domain-containing protein)
- ccch-1 (C3H1-type domain-containing protein)
- cdk-14 (Protein kinase domain-containing protein)
- ceh-18 (Homeobox protein ceh-18;POU domain protein)
- clip-1 (CAP-Gly domain-containing linker protein 1 homolog)
- clp-4 (Calpain clp-4)
- daf-12 (Nuclear hormone receptor HR3;Nuclear hormone receptor family member daf-12)
- dep-1 (Receptor-type tyrosine-protein phosphatase dep-1)
- dlk-1 (Mitogen-activated protein kinase kinase kinase dlk-1)
- dyc-1 (Dystrophin-like protein 1)
- egl-15 (Myoblast growth factor receptor egl-15;receptor protein-tyrosine kinase)
- egl-19 (Voltage-dependent L-type calcium channel subunit alpha)
- egl-44 (TEA domain-containing protein;Transcription enhancer factor-like protein egl-44)
- egl-8 (1-phosphatidylinositol 4,5-bisphosphate phosphodiesterase;1-phosphatidylinositol 4,5-bisphosphate phosphodiesterase beta egl-8;Phosphoinositide phospholipase C)
- exc-5 (DH domain-containing protein)
- exc-7 (RRM domain-containing protein)
- F21D12.3 (Amino acid transporter transmembrane domain-containing protein)
- F41C3.8 (MARVEL domain-containing protein)
- F54D1.6 (uncharacterized protein)
- fbxl-1 (F-box/LRR-repeat protein fbxl-1)
- feh-1 (Amyloid beta A4 precursor protein-binding family B member 2-like;Protein Fe65 homolog)
- fkh-9 (Forkhead transcription factor fkh-9)
- fos-1 (Transcription factor fos-1)
- frm-3 (FYVE, RhoGEF and PH domain-containing protein 6;Moesin/ezrin/radixin homolog 1)
- gar-3 (Muscarinic acetylcholine receptor gar-3)
- gid-2 (RING-Gid-type domain-containing protein)
- gpcp-1 (Putative glycerophosphocholine phosphodiesterase GPCPD1 homolog 1)
- hda-4 (Histone deacetylase 4)
- hif-1 (Hypoxia-inducible factor 1;PAS domain-containing protein)
- his-71 (Histone H3.3 type 1)
- hlh-11 (Helix-loop-helix protein 11)
- hlh-30 (Helix-loop-helix protein 30)
- iff-2 (Eukaryotic translation initiation factor 5A-2)
- ipp-5 (inositol-polyphosphate 5-phosphatase;putative type I inositol 1,4,5-trisphosphate 5-phosphatase)
- ist-1 (IRS-type PTB domain-containing protein)
- jph-1 (Junctophilin-1)
- kcc-2 (K+/Cl-Cotransporter)
- kgb-1 (GLH-binding kinase 1)
- kin-1 (cAMP-dependent protein kinase catalytic subunit)
- kin-2 (cAMP-dependent protein kinase regulatory subunit)
- kin-20 (Casein kinase I isoform delta)
- kin-29 (Serine/threonine-protein kinase kin-29)
- kin-36 (Protein kinase domain-containing protein)
- klc-2 (Kinesin light chain)
- lat-2 (Latrophilin-like protein LAT-2)
- let-756 (Protein let-756)
- lin-1 (ETS domain-containing protein)
- lin-14 (Protein lin-14)
- lin-59 (putative histone-lysine N-methyltransferase lin-59)
- mab-31 (Male abnormal protein mab-31)
- mca-2 (Calcium-transporting ATPase)
- mef-2 (MEF2 transcription factor homolog)
- mlk-1 (Mitogen-activated protein kinase kinase kinase mlk-1)
- mrp-1 (ABC-type glutathione-S-conjugate transporter)
- ncr-1 (NPC intracellular cholesterol transporter 1 homolog 1)
- nhr-3 (Nuclear hormone receptor family member nhr-3)
- nlg-1 (Carboxylesterase type B domain-containing protein;Neuroligin-1)
- olrn-1 (G_PROTEIN_RECEP_F1_2 domain-containing protein)
- pde-4 (Phosphodiesterase;putative 3',5'-cyclic-AMP phosphodiesterase pde-4)
- pgp-10 (P-GlycoProtein related)
- plc-1 (1-phosphatidylinositol 4,5-bisphosphate phosphodiesterase epsilon-1;Phosphoinositide phospholipase C)
- ptl-1 (Microtubule-associated protein)
- ras-1 (R-RAS related)
- rcan-1 (Calcipressin-like protein)
- rei-2 (Guanine nucleotide exchange factor rei-2)
- rfip-1 (FIP-RBD domain-containing protein)
- rpl-11.2 (Large ribosomal subunit protein uL5B)
- saeg-1 (Suppressor of activated egl-4 protein 1)
- sek-1 (Dual specificity mitogen-activated protein kinase kinase sek-1)
- sem-4 (Spalt-like protein sem-4)
- shn-1 (Protein shank)
- sma-9 (Transcription factor sma-9)
- snf-11 (Transporter)
- snf-3 (Sodium- and chloride-dependent betaine transporter)
- soc-2 (Leucine-rich repeat protein soc-2)
- sta-2 (Signal transducer and activator of transcription b)
- svh-5 (ETS domain-containing protein;Ets-domain protein)
- syx-2 (Putative syntaxin-2)
- tax-6 (Serine/threonine-protein phosphatase 2B catalytic subunit)
- tmc-1 (Transmembrane channel-like protein 1)
- tni-4 (Troponin I 4)
- tom-1 (Lethal giant larvae homologue 2 domain-containing protein;V-SNARE coiled-coil homology domain-containing protein)
- tpa-1 (Protein kinase C-like 1)
- twk-8 (Potassium channel domain-containing protein)
- unc-103 (Cyclic nucleotide-binding domain-containing protein;Potassium voltage-gated channel unc-103)
- unc-13 (Phorbol ester/diacylglycerol-binding protein unc-13;Protein kinase C)
- unc-14 (RUN domain-containing protein)
- unc-36 (Voltage-dependent calcium channel unc-36)
- unc-43 (Calcium/calmodulin-dependent protein kinase II association-domain domain-containing protein;Calcium/calmodulin-dependent protein kinase type II)
- unc-49 (Gamma-aminobutyric acid receptor subunit beta;Neur_chan_memb domain-containing protein;Neurotransmitter-gated ion-channel ligand-binding domain-containing protein;Neurotransmitter-gated ion-channel transmembrane domain-containing protein;uncharacterized protein)
- unc-53 (Adapter protein unc-53;Calponin-homology (CH) domain-containing protein)
- unc-64 (Syntaxin-1A homolog)
- unc-73 (CRAL-TRIO domain-containing protein;DH domain-containing protein;Rho guanine nucleotide exchange factor 26;Triple functional domain protein)
- unc-82 (Protein kinase domain-containing protein)
- unc-83 (KASH domain-containing protein;Nuclear migration protein unc-83)
- unc-9 (Innexin;Innexin unc-9)
- unc-96 (CRE-UNC-96 protein)
- vhp-1 (Tyrosine-protein phosphatase vhp-1;protein-tyrosine-phosphatase)
- ZC190.4 (SAM domain-containing protein)
